# R8BL(WBbt:0003990)

Organism: Caenorhabditis elegans
Source: WormEnrichr library Anatomic Associations WormBase 2018
Set type: genes associated with an anatomical structure

Genes (30):
- sop-3 (Mediator complex subunit 1;Mediator of RNA polymerase II transcription subunit 1.1)
- dop-4 (Dopamine receptor 4)
- eat-20 (Abnormal pharyngeal pumping eat-20)
- osm-5 (Intraflagellar transport protein 88 homolog)
- arl-13 (ADP-ribosylation factor-like protein 13B)
- nphp-1 (Nephrocystin-1-like protein)
- nphp-4 (uncharacterized protein)
- unc-130 (Forkhead box protein unc-130)
- bbs-5 (BBSome complex member bbs-5)
- bbs-2 (BBSome complex member bbs-2)
- lov-1 (Location of vulva defective 1)
- stam-1 (Signal transducing adapter molecule 1)
- bbs-1 (BBSome complex member BBS1)
- che-13 (Intraflagellar transport protein che-13)
- klp-6 (Kinesin-like protein)
- mab-20 (Semaphorin-2A)
- mec-6 (Mechanosensory abnormality protein 6)
- osm-12 (BBSome complex member bbs-7)
- ida-1 (Receptor-type tyrosine-protein phosphatase-like ida-1)
- pkd-2 (Polycystin-2)
- ten-1 (EGF-like domain-containing protein;Teneurin-1;Tox-GHH domain-containing protein)
- ldb-1 (LIM domain-binding protein 1;LIM interaction domain-containing protein)
- cwp-5 (Coexpressed With Polycystins)
- mab-3 (Protein male abnormal 3)
- osm-9 (Ion transport domain-containing protein)
- che-2 (WD_REPEATS_REGION domain-containing protein)
- ins-2 (putative insulin-like peptide beta-type 2)
- atp-2 (ATP synthase subunit beta, mitochondrial)
- arl-6 (ADP-ribosylation factor-like protein 6)
- bbs-8 (Tetratricopeptide repeat protein 8)
